# earlyonset

Organism: Homo sapiens
Source: Harmonizome dataset GeneRIF Biological Term Annotations
Set type: biological term
Association: gene-biological term associations from literature-supported statements describing functions of genes
Measurement: association by literature curation

Genes (301):
ABCG2, ABHD12, ACE, ACVRL1, ADA2, ALMS1, ALS2, ANKH, APC, APOA1, APOD, APOE, APP, APTX, AR, ARX, ATG16L1, ATL1, ATP13A2, ATP1A2, ATXN2, ATXN3, BAP1, BARD1, BCHE,
BEST1, BLID, BRCA1, BRCA2, BRCA3, C9orf72, CACNA1A, CALM1, CAV3, CCN1, CCN3, CCR5, CD36, CD44, CDH1, CDK4, CDK5, CDK5R1, CDK5R2, CDKAL1, CDKL5, CDKN2A, CDNF, CEBPB, CEP250,
CEP290, CFH, CHEK2, CHRM3, CHRNA5, CLC, COL8A2, COMP, COMT, COX15, COX20, CRB1, CTSV, CX3CR1, CYP1B1, DDIT3, DEFB1, DIO2, DISC1, DLK1, DMD, DNMT3B, DRD3, EARS2, EDN1,
EGFL7, EIF5A, ENG, EPHX1, ERCC2, F13A1, FBN1, FBXO7, FCN1, FGFR2, FLG, FLT1, FOXF2, FOXP3, FUS, GAA, GAD2, GATA2, GATA3, GBA1, GCH1, GCK, GDAP1, GIGYF2, GJA5,
GJB2, GNAS, GPR101, GSTM1, GSTO1, GSTP1, GSTT1, GSTZ1, H19, HADHB, HCN1, HCN4, HCRT, HLA-C, HLA-G, HNF1A, HNF4A, HNRNPUL1, HSPA4, HTR1B, HTR2C, HTR3A, HYCC1, IFNAR1, IGF1,
IL10, IL10RA, IL10RB, IL1A, IL1B, IL1RN, IL21, IL2RA, IL6, IL7R, IMPDH1, INS, IQCB1, IRAK3, IRGM, IRS1, ITM2B, JPH3, KALRN, KCND3, KCNE1, KCNH2, KCNJ11, KCNJ5, KDR,
KL, KRT20, KSR2, LAMC1, LGALS13, LIPG, LITAF, LPIN1, LPIN2, LPIN3, LPL, LRP8, LRRK2, LTA, LYST, MAP3K8, MAPT, MC1R, MC4R, MCDR3, MDM4, MFN2, MIF, MLH1, MPO,
MPZ, MRAP2, MRE11, MSH2, MSH6, MUTYH, MYH7, MYOC, NCSTN, NDUFV1, NDUFV2, NES, NEUROD1, NFKB2, NMNAT1, NOD2, NOS3, NOTCH4, NPY, NPY2R, NQO1, OPA1, OPRM1, PACRG, PALB2,
PALLD, PAPPA, PARK7, PARL, PAX8, PCARE, PCBD1, PCLO, PCSK9, PDE6C, PDX1, PEX5, PGF, PIGA, PINK1, PITX2, PITX3, PLA2G6, PMP22, PMS2, POLG, POMC, PON1, PPARGC1A, PRKN,
PRNP, PROCR, PRX, PSEN1, PSEN2, PSMB4, PSORS9, PTEN, PTGS2, PTPN22, PYY, RAG1, RDH12, REEP2, REL, REN, RLBP1, RP1, RUNX3, S100B, SBF2, SCN5A, SDHB, SERPINA3, SERPINI1,
SH3GL2, SLC13A5, SLC1A1, SLC26A4, SLC2A1, SLC35A2, SLC6A3, SLC6A4, SMAD3, SNAP25, SNCA, SOD1, SOD2, SPINK1, SPR, SREBF2, ST3GAL5, STAT4, SYNJ1, TARDBP, TBX19, TCF7L2, TFF1, TFR2, TGFB1,
TGFBI, TH, THAP1, TLR4, TNF, TNFRSF4, TOR1A, TP53, TREM2, TREX1, TRG, TRIB3, TRPC6, TSFM, TTN, TTR, TULP1, UBL5, UCHL1, UFD1, UGT1A1, VAMP8, VDR, VEGFA, VKORC1,
WT1
